# mitochondrial electron transport, ubiquinol to cytochrome c

Organism: Nakaseomyces glabratus CBS 138
Source: Gene Ontology annotations
Aspect: biological process
Evidence codes: IEA electronic annotation; ISO sequence orthology

The transfer of electrons from ubiquinol to cytochrome c that occurs during oxidative phosphorylation, mediated by the multisubunit enzyme known as complex III.

Genes annotated directly (2):
- cytB: acts upstream of or within, ISO PMID:12527359
- CAGL0G10153g: acts upstream of or within, IEA

Identifier: GO:0006122
Parent terms: is a aerobic electron transport chain; part of mitochondrial ATP synthesis coupled electron transport
